# N-acetyl-beta-glucosaminyl-derivative 4-beta-N-acetylgalactosaminyltransferase activity

Organism: Mus musculus
Source: Gene Ontology annotations
Aspect: molecular function
Evidence codes: IEA electronic annotation

Catalysis of the reaction: an N-acetyl-beta-D-glucosaminyl derivative + UDP-N-acetyl-alpha-D-galactosamine = an N-acetyl-beta-D-galactosaminyl-(1->4)-N-acetyl-beta-D-glucosaminyl derivative + UDP + H+.

Genes annotated directly (2):
- B4galnt3 (beta-1,4-N-acetyl-galactosaminyl transferase 3): enables, IEA
- B4galnt4 (beta-1,4-N-acetyl-galactosaminyl transferase 4): enables, IEA

Identifier: GO:0033842
Synonyms: N-acetyl-beta-glucosaminyl-glycoprotein 4-beta-N-acetylgalactosaminyltransferase activity
Parent terms: is a acetylgalactosaminyltransferase activity
